Organism: Mus musculus
Source: MSigDB 2026.2.Mm, GO molecular function

Members (14):
Cyp4b1, Cyp2c37, Cyp2u1, Cyp4a12b, Cyp2c38, Cyp1a1, Cyp2c29, Cyp2e1, Cyp4a10, Cyp2c39, Cyp1a2, Cyp4a12a, Cyp4f18, Cyp2c50

Gene list: GOMF_FATTY_ACID_OMEGA_1_HYDROXYLASE_ACTIVITY
fatty acid omega-1 hydroxylase activity
Exact source: GO:0120502
